Organism: Canis lupus familiaris
Source: Gene Ontology annotations
Aspect: cellular component
Evidence codes: IEA electronic annotation

Genes annotated directly (1):
- CLTC (clathrin heavy chain): is active in, IEA

Further genes annotated to more specific terms (2):
SNAP91 PICALM

GO term: presynaptic endocytic zone membrane
The region of the presynaptic membrane that is part of the presynaptic endocytic zone - where synaptic vesicles are endocytosed and recycled following release.
Identifier: GO:0098835
Parent terms: is a synaptic membrane; part of presynaptic membrane; part of presynaptic endocytic zone
Child terms with annotated genes: extrinsic component of presynaptic endocytic zone membrane (2)
